Organism: Danio rerio
Source: Gene Ontology annotations
Aspect: biological process
Evidence codes: IBA biological aspect of ancestor; IMP mutant phenotype; ISS sequence or structural similarity

Genes annotated directly (3):
- hormad1 (HORMA domain containing 1): involved in, ISS; IBA
- sycp1 (synaptonemal complex protein 1): acts upstream of or within, IMP PMID:21594953
- trip13 (thyroid hormone receptor interactor 13): involved in, IBA

GO term: meiotic recombination checkpoint signaling
A signaling process that contributes to a meiotic recombination checkpoint, that acts during late prophase I (pachytene) and prevents segregation of homologous chromosomes until recombination is completed, ensuring proper distribution of the genetic material to the gametes.
Identifier: GO:0051598
Synonyms: meiotic recombination checkpoint; pachytene checkpoint; signal transduction involved in meiotic recombination checkpoint
Parent terms: is a meiotic cell cycle checkpoint signaling; is a negative regulation of meiotic nuclear division
